microRNA set: macrophage cytokine production (GO:0010934)
Species: Mus musculus
Database: miEAA, GO Annotations indirect mature

microRNAs (64):
mmu-miR-466e-3p, mmu-miR-1896, mmu-miR-466f-3p, mmu-miR-146a-5p, mmu-miR-669m-3p, mmu-miR-7a-5p, mmu-miR-29a-3p, mmu-miR-466o-3p, mmu-miR-466a-3p, mmu-miR-125a-5p, mmu-miR-466c-3p, mmu-miR-149-5p, mmu-miR-7b-5p, mmu-miR-692, mmu-miR-467g, mmu-miR-465c-5p, mmu-miR-877-5p, mmu-miR-3097-5p, mmu-miR-324-3p, mmu-let-7e-5p, mmu-miR-3064-5p, mmu-miR-425-5p, mmu-miR-3065-5p, mmu-miR-216b-5p, mmu-miR-129-5p,
mmu-miR-34a-5p, mmu-miR-3473c, mmu-miR-466d-3p, mmu-miR-204-5p, mmu-miR-1930-5p, mmu-miR-27a-3p, mmu-miR-31-5p, mmu-miR-466b-3p, mmu-miR-489-3p, mmu-miR-124-3p, mmu-miR-201-5p, mmu-miR-26a-5p, mmu-miR-323-3p, mmu-miR-760-3p, mmu-miR-96-5p, mmu-miR-1b-5p, mmu-miR-433-3p, mmu-miR-465b-5p, mmu-miR-211-5p, mmu-miR-203-3p, mmu-miR-5135, mmu-miR-129-2-3p, mmu-miR-297b-3p, mmu-miR-3089-5p, mmu-miR-150-5p,
mmu-miR-129-1-3p, mmu-miR-342-3p, mmu-miR-466n-3p, mmu-miR-1199-5p, mmu-miR-3085-3p, mmu-miR-182-5p, mmu-miR-15a-5p, mmu-miR-465a-5p, mmu-miR-34b-5p, mmu-miR-466p-3p, mmu-miR-466m-3p, mmu-miR-343, mmu-miR-1195, mmu-miR-122-5p
